immunodeficiency 31A
Xenopus tropicalis, Alliance of Genome Resources disease annotations

A primary immunodeficiency disease characterized by impaired response to IFNG but not to INFA or IFNB resulting in increased susceptibility to mycobacterial infection that has material basis in heterozygous mutation in the STAT1 gene on chromosome 2q32.2.

Identifier: DOID:0111945
Synonyms: IMD31A; immunodeficiency 31A, mycobacteriosis, autosomal dominant; Mendelian susceptibility to mycobacterial diseases due to partial signal transducer and activator of transcription 1 deficiency; Mendelian susceptibility to mycobacterial diseases due to partial STAT1 deficiency; MSMD due to partial signal transducer and activator of transcription 1 deficiency; MSMD due to partial STAT1 deficiency
Parent terms: is a autosomal dominant disease; is a primary immunodeficiency disease
Evidence codes: IEA electronic annotation

Associated genes (1):
- stat1 (signal transducer and activator of transcription 1): implicated via orthology, IEA based on STAT1 (Hsa)
